VWA1
Homo sapiens, miEAA, miRTarBase mature

microRNAs (30):
hsa-miR-139-3p, hsa-miR-2355-3p, hsa-miR-2467-3p, hsa-miR-3150b-3p, hsa-miR-3158-5p, hsa-miR-3678-3p, hsa-miR-3689d, hsa-miR-3909, hsa-miR-3943, hsa-miR-4313, hsa-miR-4784, hsa-miR-5008-5p, hsa-miR-592, hsa-miR-597-5p, hsa-miR-6134, hsa-miR-676-3p, hsa-miR-6780a-3p, hsa-miR-6780b-3p, hsa-miR-6798-5p, hsa-miR-6799-5p, hsa-miR-6825-5p, hsa-miR-6851-5p, hsa-miR-6852-3p, hsa-miR-6880-5p, hsa-miR-6894-5p,
hsa-miR-7154-3p, hsa-miR-765, hsa-miR-766-5p, hsa-miR-7847-3p, hsa-miR-874-5p
